response to heparin
Homo sapiens, Gene Ontology annotations

Any process that results in a change in state or activity of a cell or an organism (in terms of movement, secretion, enzyme production, gene expression, etc.) as a result of a heparin stimulus.

Identifier: GO:0071503
Parent terms: is a response to nitrogen compound; is a response to oxygen-containing compound
Child terms with annotated genes: cellular response to heparin (3)
Aspect: biological process
Evidence codes: IEA electronic annotation; IMP mutant phenotype

Genes annotated directly (2):
- GPIHBP1 (glycosylphosphatidylinositol anchored high density lipoprotein binding protein 1): involved in, IMP PMID:20124439
- CDH1 (cadherin 1): involved in, IEA

Further genes annotated to more specific terms (3):
- SLIT2 (slit guidance ligand 2)
- EGR1 (early growth response 1)
- SOX9 (SRY-box transcription factor 9)
